Gene set: Anterolateral visual area, layer 6a
Species: Mus musculus
Database: Enrichr library Allen Brain Atlas
Set type: genes expressed above or below the brain average in a brain structure
Resource: http://www.brain-map.org/

Up-regulated or higher (301):
A2ml1, Abca3, Abhd14b, Acbd6, Adam10, Adamts9, Adck1, Adgrf2, Afap1l1, Aire, Akirin1, Ambra1, Anapc7, Apbb1, Apbb1ip, Arfgap3, Arhgap25, Arl11, Arl8b, Arnt, Ash1l, Atf7, Atp1b4, Atp8b2, Baz2a,
Bbs7, Bloc1s1, Bmal2, Bnip3, Boll, Bpifb3, Brd7, Bysl, C17ORF59, C20ORF195, C21ORF59, C6ORF141, C7ORF25, C9ORF40, Ca5b, Cables1, Camk1g, Cand2, Casp7, Ccdc138, Ccdc86, Cchcr1, Ccn1, Cdc26, Cdc34,
Cdk19, Cdyl, Cep55, Clec4f, Creb3, Cytl1, Dab2ip, Dbt, Ddx42, Des, Dnajc21, Dnase2b, Dnlz, Dpy30, Dtwd1, Dus1l, Ebi3, Eed, Efhd2, Efna1, Egr2, Eif2ak3, Ep300, Ephb6, Ergic1,
Esrp1, Faf2, Fbrs, Fcho2, Fem1a, Ferd3l, Ferry3, Fgf9, Fhip1b, Fndc3a, Foxd2, Gal3st1, Gca, Glis1, Gmeb1, Gmpr2, Gng12, Gnl2, Gosr1, Gpa33, Gpam, Gpd2, Gpr21, Grm3, Grpr,
Gsc2, Gsx2, Gtse1, H2az2, Habp4, Hand1, Herc2, Hic1, Hif1an, Hip1, Hmgcr, Hs3st2, Ifitm5, Il17ra, Insig2, Ints3, Irx6, Kat14, Kcnk2, Kdg4, Kdm1a, KIAA1462, KIAA1715, KIAA1751, Klhl20,
L3mbtl3, Lag3, Larp1, Lhfpl1, Lima1, Llgl2, LOC100129924, Lpcat3, Lrp11, Lrriq4, Lrwd1, Lyar, Lysmd4, Mael, Mapk9, Mcm7, Mdfic, Mical1, Mical3, Mios, Mixl1, Mkln1, Mmgt1, MORC2, Mpdu1,
Mphosph6, Mrgprx2, Mrps31, Mrps6, Mtrf1l, Myl4, Myo1f, Myo9b, N4bp2l1, Ncoa2, Ndfip2, Ndufc2, Nfyb, Nr3c1, Nras, Ntm, Nudcd3, Nudt14, Nudt18, Opn4, Or13a1, Or6f1, Osbpl10, Pabpn1l, Pak5,
Pcdha10, Pdlim1, Per1, Per2, Pex11a, Phf2, Phtf2, Pik3r5, Plaur, Polr1h, Polr3h, Pop4, Ppid, Ppm1b, Ppp1r10, Ppp1r15b, Prr3, Ptcra, Ptpn23, Ptrh2, Purb, Ralbp1, Rbck1, Rbm6, Rcan1,
Rell1, Rhbdf1, Rnf130, Ros1, Rp9, Rpl7l1, Rprd2, Rpusd1, Ruvbl2, Safb, Samd7, Satb1, Scn11a, Scn4a, Scyl1, Sec16a, Sephs1, Septin1, Sfrp4, Sh3bp1, Siglecg, Slc10a7, Slc1a5, Slc30a4, Slc30a7,
Slc72a1, Slc9a4, Smg7, Snrnp35, Sorcs1, Sox8, Spag6, Spmap2, Spry1, Ssr2, Ssu72, Stim1, Stub1, Sun1, Syt13, Sytl2, Taf11, Taf9, Tanc2, Tatdn2, Tbc1d19, Tbc1d8b, Tbcd, Tead2, Tent2,
Tfpt, Thap2, Thbs4, Thnsl2, Thoc1, Timm8b, Tmem11, Tmem240, Tmem86a, Tmem9, Tmub2, Tnnt3, Tnpo3, Tpst2, Trpc4ap, Trpm6, Trpt1, Tssk2, Tut1, Tut7, Txndc15, Ubiad1, Ubl5, Uhrf2, Uncx,
Usp10, Vac14, Vps72, Vrtn, Washc3, Wdr33, Wdr83, Wipf1, Xab2, Yipf3, Yju2, Yme1l1, Ywhab, Zc3h14, Zdhhc9, Zfp281, Zfp428, Zfp560, Zfp593, Zfp598, Zfp655, Zfp800, Zfyve16, ZNF205, ZNF648,
ZNF790

Down-regulated or lower (300):
Aamp, Abcg2, Adam11, Adam28, Adamts18, Adh7, Adora2a, Ahcyl2, Aldh1l1, Aldh1l2, Amigo2, Angptl4, Ano1, Apoa2, APOBEC3B, Apoc4, Apool, Arpc2, Art4, Asb1, Aspn, Atp2c1, Aurkb, Axin1, Axl,
Bambi, Bche, Best1, Brf2, C10ORF11, C12ORF29, C14ORF37, C15ORF26, C16ORF52, C16ORF54, C1galt1, C2ORF70, C3ORF52, C6ORF165, Cacna1c, Camp, Capn9, Caprin2, Cbx5, Ccl24, Ccrl2, Cd177, Cd247, Cdca5, Cdh23,
Cdh3, Cdkal1, Cela1, Cep63, Cetn1, Cfd, Cftr, Chaf1a, Chd7, Chpt1, Cldn12, Cmklr2, Cmpk2, Cmtm8, Col4a5, Creb3l1, Cryz, Ctss, Cyb561d2, CYP2C9, Dcp1b, Decr1, Derl3, Det1, Dlk1,
Dna2, Dnajb4, Dppa4, Eddm3b, Efemp2, Elovl3, Enox2, Entpd2, Epyc, Eras, Erich1, Exosc3, Fabp12, FAM127A, Fbln1, Fbxo36, Fcgbp, Fgf20, Fign, Fkbp9, Fndc7, Frrs1, Fut7, Fxyd4, G3bp1,
Galm, Gcnt3, Gemin4, Get1, Gjb5, Glra1, Golgb1, Golph3l, Gp1ba, Gpr101, Gpr139, Gpx2, Grk2, Guca1a, H1f8, Haao, Hacl1, Has1, Haus4, Hddc2, Hdc, Higd1a, Hook3, Hoxb13, Ift52,
Il17rc, Il1r1, Il4, Impg2, Inhbc, Iqcf1, Islr, Itgb3bp, Itih3, Itih5, Kcnh8, Kcnq1, Kctd9, Kif12, Krcc1, Krtdap, Kyat1, Lca5l, Lingo4, Lmod2, Lonp2, Lrat, Lrba, Lrig1, Lrrc14b,
Lrrtm2, Lsm5, Ly6g5b, Lysmd3, Macrod1, Mageh1, Ebf3, Marchf10, Med31, Med8, Megf11, Mfng, Mgam, Mia2, Morn2, Mpped2, Msl1, Mtm1, Mtss1, Myl12b, Naa30, Nadsyn1, Nanos3, Nans, Nat1,
NAT6, Ncapg2, Nfatc1, Nodal, Nt5dc2, Nutf2, Or10v1, OR3A3, Or52j3, P2rx5, Palb2, Pank2, Pappa, Pappa2, Parp12, Pcdhb2, Pdcl2, Pdgfrl, Pdik1l, Pdp2, Pgm1, Pkia, Pknox1, Pla2g4a, Pla2g4c,
Pld5, Plekhn1, Plp2, Pnp, Ppp4c, Prdm6, Prrx2, Psmg2, Pttg1ip, Pwp1, Pwwp3a, Rab39a, Rad51ap1, Rasip1, Rbak, Rbm47, Rcbtb2, Rec8, Reep4, Relb, Reps1, Rfx3, Rnase12, Rnf216, S1pr2,
Samhd1, Scpep1, Sdc4, Sdcbp2, Sema7a, Sephs2, Serp1, Serpinf1, Serping1, Wbp4, Sfr1, Sh2b2, Shroom1, Sit1, Slamf7, Slc12a8, Slc1a7, Slc22a12, Slc22a13, Slc23a3, Slc25a24, Slc26a5, Slc34a1, Slc35a3, Slc35f2,
Smtn, Spag1, Spast, Spmap2l, Srprb, Stbd1, Steap3, STRA13, Styxl1, Sytl3, Tap1, Tas1r3, TAS2R60, Tcf19, Tcf7l1, Tcl1, Tektl1, Tjp3, TMEM110-MUSTN1, Tmem176a, Tmem185b, Tmprss5, Tmprss6, Tnfsf14, Tnip3,
Trim31, Trim68, Trim9, Trnt1, TSSK1B, Tstd2, Ttf2, Txnip, Ublcp1, Usp50, Vasp, Vgll1, Vps13c, Wdr86, Wnt7a, Zbp1, Zbtb49, Zbtb5, Zfhx3, Zfp182, Zfp276, Zfp423, Zfp503, ZNF705A, Zng1
